GO term: histamine transport
Species: Drosophila melanogaster
Database: Gene Ontology annotations
Description: The directed movement of histamine into, out of or within a cell, or between cells, by means of some agent such as a transporter or pore. Histamine is a physiologically active amine, found in plant and animal tissue and released from mast cells as part of an allergic reaction in humans.
Identifier: GO:0051608
Parent terms: is a nitrogen compound transport
Child terms with annotated genes: histamine uptake (2)
Aspect: biological process
Evidence codes: IMP mutant phenotype; NAS non-traceable author statement

Genes annotated directly (3):
- Fic (Fic domain-containing protein): involved in, IMP PMID:22544313
- lovit (loss of visual transmission): involved in, NAS PMID:31042461
- Vmat (Vesicular monoamine transporter): involved in, IMP PMID:18989452

Further genes annotated to more specific terms (2):
HisT, w
